Organism: Homo sapiens
Source: DisGeNET, all sources
Class: Disease or Syndrome

Score 0.3 or more (3):
C5, GSK3B, IFNG

Score below 0.1, mostly text-mined (5):
HMGB1, LEP, LEPR, SMN1, SMN2

Disease: Secondary Peritonitis
UMLS: C1449647
